Organism: Gallus gallus
Source: Gene Ontology annotations
Aspect: molecular function
Evidence codes: IBA biological aspect of ancestor; IEA electronic annotation

Genes annotated directly (1):
- GGPS1: enables, IEA; IBA

GO term: geranylgeranyl diphosphate synthase activity
Catalysis of the reaction: (2E,6E)-farnesyl diphosphate + isopentenyl diphosphate = (2E,6E,10E)-geranylgeranyl diphosphate + diphosphate.
Identifier: GO:0004311
Synonyms: farnesyltranstransferase activity; geranylgeranyl pyrophosphate synthase activity; geranylgeranyl pyrophosphate synthetase activity; geranylgeranyl-diphosphate synthase activity; geranylgeranyl-PP synthetase activity
Parent terms: is a prenyl diphosphate synthase activity
